Morone saxatilis: curated Gene Ontology annotations
Source: UniProt-GOA
Evidence codes: EXP inferred from experiment; IDA direct assay; ISS sequence or structural similarity

actin binding (molecular function, GO:0003779)
- FM3A (non-specific serine/threonine protein kinase): enables, IDA PMID:12631723; enables, IDA PMID:14517327

calmodulin binding (molecular function, GO:0005516)
- FM3A: enables, IDA PMID:12631723

follicle-stimulating hormone activity (molecular function, GO:0016913)
- cga (Glycoprotein hormones alpha chain): enables, ISS

G protein-coupled receptor signaling pathway (biological process, GO:0007186)
- cga: involved in, ISS

positive regulation of steroid biosynthetic process (biological process, GO:0010893)
- cga: involved in, ISS

regulation of signaling receptor activity (biological process, GO:0010469)
- cga: involved in, ISS

actin filament (cellular component, GO:0005884)
- FM3A: located in, IDA PMID:12631723

extracellular region (cellular component, GO:0005576)
- Q8UUG0 (Moronecidin): located in, EXP PMID:11713517
- cga: located in, ISS
- gnrh1 (Progonadoliberin-1): located in, ISS
- gnrh2 (Progonadoliberin-2): located in, ISS

filopodium (cellular component, GO:0030175)
- FM3A: located in, IDA PMID:14517327

follicle-stimulating hormone complex (cellular component, GO:0016914)
- cga: part of, ISS
